Organism: Schizosaccharomyces pombe
Source: PomBase single-locus phenotype annotations

Genes whose perturbation gives this phenotype (1):
- pho1 (extracellular acid phosphatase Pho1): pho1-118 (unknown, Enzyme assay data) PMID:3447747

Phenotype: decreased glycine import
A cellular process phenotype observed in the vegetative growth phase of the life cycle in which the import of glycine into the cell occurs to a lower extent than normal.
Identifier: FYPO:0001064
Synonyms: decreased glycine import across plasma membrane; decreased glycine import during vegetative growth; decreased glycine import into cell; decreased glycine uptake; reduced glycine import
Parent terms: is a abnormal glycine import; is a decreased amino acid import during vegetative growth
